Organism: Homo sapiens
Source: Harmonizome dataset DisGeNET Gene-Phenotype Associations
Set type: phenotype
Association: gene-phenotype associations curated from genetic association studies
Measurement: genetic association by data aggregation from genome-wide association and other genetic association studies

Genes (2):
AKAP19, MSTN

Gene set: Muscle Hypertrophy
The muscle system process that results in enlargement or overgrowth of all or part of a muscle organ due to an increase in the size of its muscle cells. Physiological hypertrophy is a normal process during development (it stops in cardiac muscle after adolescence) and can also be brought on in response to demand. In athletes cardiac and skeletal muscles undergo hypertrophy stimulated by increasing muscle activity on exercise. Smooth muscle cells in the uterus undergo hypertrophy during pregnancy. (Gene Ontology, GO_0014896)
Link: https://www.disgenet.org/browser/0/1/0/C0236033
